# neuronal intranuclear inclusion disease

Organism: Rattus norvegicus
Source: Rat Genome Database disease ontology annotations
Evidence codes: ISO sequence orthology

A neurodegenerative disease that is characterized by a wide range of clinical manifestations, including pyramidal and extrapyramidal symptoms, cerebellar ataxia, cognitive decline and dementia, peripheral neuropathy, and autonomic dysfunction, and that has material basis in heterozygous repeat expansion (CGG) in the 5-prime untranslated region of the NOTCH2NLC gene on chromosome 1q21.

Genes annotated directly (1):
- Optn (optineurin): ISO PMID:22318854

Identifier: DOID:0081294
Synonyms: NIID
Parent terms: is a autosomal dominant disease; is a neurodegenerative disease
